KINGS-1
Homo sapiens, Harmonizome dataset COSMIC Cell Line Gene Mutation Profiles

Set type: cell line
Association: gene-cell line associations by mutation of gene in cell line
Measurement: gene mutation by data aggregation

Genes (433):
ABCA13, ABCB8, ABLIM3, ACP5, ADAM18, ADAMTS13, ADCY7, ADD1, ADGB, ADGRG4, AFF3, AFG3L2, AHNAK2, AKAP6, ANKFY1, ANKRD12, ANKRD27, ANKRD30B, ANKRD35, ANKRD36C, ANKRD53, ANO7, AP1B1, AP4S1, APC,
AQP10, ARHGEF10, ARHGEF11, ARID2, ASB18, ASCL4, ASXL2, ATAD2, ATAD3C, ATG2A, ATOH1, ATP11A, ATP1A2, ATP2A3, ATP6V0A4, ATP8B1, ATXN1, B3GNT3, BAZ2A, BCAR1, BCL10, BCL9, BECN1, BET1L, BIN3,
BIRC2, BNC2, BOD1L1, BPHL, BTNL3, CACUL1, CAPN15, CASZ1, CBFA2T3, CBL, CCDC106, CCDC148, CCDC17, CCDC88A, CD248, CD79B, CDH12, CDHR3, CDHR5, CEMIP2, CENPE, CENPO, CEP128, CFAP144, CFAP43,
CHRDL1, CHRNA5, CLEC2A, CLNK, CNKSR1, CNTN5, COL5A3, COL6A6, CPSF1, CSMD2, CTCFL, CTNNA2, CUBN, CUL7, CUX2, CWF19L2, CYP21A2, DAGLA, DDX1, DDX12P, DGKZ, DHX29, DLGAP4, DMBT1, DMXL2,
DNAH14, DNAH6, DNAJC14, DNMBP, DOP1B, DPP7, DSP, DST, EFHD2, EHD3, EHD4, ELFN1, EMC1, EME2, ENTREP1, EP300, EP400, EPB41L1, EPG5, EPPK1, ERAP1, ERG, ERO1B, EXD3, EYS,
FAM186A, FAM221B, FAM227A, FAM47C, FASTKD1, FBL, FGFRL1, FMO4, FOXN1, FRG2C, FRMD4B, FSCN1, FSTL5, GALNT12, GATA5, GCNT4, GFER, GH1, GLIS1, GLP1R, GNAS, GOLGA6L2, GPR35, GRB10, GSPT1,
GSTZ1, H2AC12, HABP4, HECTD3, HEPH, HIVEP2, HLA-C, HLA-DQB1, HLA-DRB1, HLX, HMGXB3, HNRNPCL1, HNRNPK, HSPA13, HSPA1L, HSPA5, HSPG2, IDO1, IFNLR1, IFT25, IGFN1, IGSF3, IGSF6, IL15, IL1RAPL1,
IL2RB, INHBB, IRAK1BP1, IRX1, ITGA4, ITGAX, ITSN1, ITSN2, JAK1, KAT2B, KCNK1, KCNQ2, KCTD9, KDM7A, KHDC4, KIAA0319, KIAA1549, KIAA1671, KIF19, KIF26A, KIF27, KIF6, KIR2DL4, KLF17, KLHL25,
KPNA7, KRT17, KRT86, KRTAP10-6, KRTAP5-2, KRTAP9-4, KSR2, LATS1, LENG8, LHX6, LILRA3, LOC390956, LRCH4, LRFN2, LRFN5, LRP5, LRRC19, LRRN3, LTBP1, MAMDC4, MAN2B2, MAP2K5, MAP7D3, MARCKS, MAST2,
MCAT, MCCC1, METTL27, MEX3D, MGAT3, MIEF2, MIGA2, MLF1, MOB1B, MOG, MROH7, MSLNL, MT1F, MTSS2, MTUS2, MUC16, MUC17, MUC4, MVB12A, MYL4, MYLK2, MYO10, MYO19, MYOF, NCAPD2,
NCR2, NF1, NFXL1, NLRP1, NLRP3, NOD1, NOTCH4, NPHP3, NT5DC2, NTS, NUP214, OBSCN, OCLN, OR13C2, OR2AG1, OR2T3, OR4Q3, OR52N4, OR6C70, OSBPL6, PABPC1L, PARL, PCDHB14, PCNT, PCSK4,
PCYOX1L, PDE1A, PDE4DIP, PER1, PGAM4, PHLDA1, PIAS3, PIK3CD, PIWIL3, PKDREJ, PKHD1, PKHD1L1, PLCZ1, PLEC, PLXNB2, PLXND1, PML, PNLDC1, PNPLA6, POM121, PPARG, PPP1R18, PPP1R3A, PPP2R2B, PPP4R2,
PRAMEF1, PRAMEF11, PRG4, PRKD3, PRODH2, PRPS1L1, PRRC2C, PSMA2, PSMB8, PTCH1, PTPN6, PTPRF, RAB11A, RABIF, RAC3, RANBP6, RBL1, RDH16, RECQL4, RELN, RGS12, RIMBP2, RPL6, RPS6KL1, RRBP1,
RRP12, RSPH10B, RTTN, RXFP1, RXYLT1, SAMM50, SCAPER, SCN2A, SCUBE1, SEMA6A, SERBP1, SGSH, SHCBP1L, SHROOM1, SI, SKA1, SKIC3, SLAMF1, SLC12A1, SLC19A2, SLC1A3, SLC1A7, SLC22A14, SLC25A13, SLC25A35,
SLC30A8, SLC37A2, SLC6A5, SLC9C2, SLCO1B3, SLFN12L, SLIRP, SLX4, SMARCA4, SMC6, SORBS3, SPACA7, SPEG, SPHKAP, SPTB, SRCAP, STAM2, SYCP3, SYK, SYVN1, TAC3, TAGLN2, TAS2R19, TBR1, TCEAL4,
TCF3, TCFL5, TCP10L3, TECTA, TENM1, TESC, TIAM2, TLR8, TLX3, TMED2, TMEM106C, TMEM39B, TMEM43, TNN, TP53, TP53TG5, TRIM38, TRIM42, TRIM58, TSHZ2, TTF2, TUBGCP3, UEVLD, UGT3A1, UPK1B,
USP31, USP34, USP40, USP45, UTP3, VEGFA, VILL, VSTM2L, VWDE, VWF, WASH3P, WASH4P, WDR54, WDR74, WNK4, XYLB, XYLT2, YBX1, ZIK1, ZNF257, ZNF273, ZNF343, ZNF382, ZNF410, ZNF440,
ZNF536, ZNF559, ZNF598, ZNF609, ZNF658, ZNF696, ZNF737, ZNF804B
